# tuft cell, small intestine

Organism: Homo sapiens
Source: Human Reference Atlas ASCT+B tables
Organ: small intestine
References: DOI: 10.1016/j.celrep.2021.108819

Gene markers (3):
DCLK1, IRF7, SELENBP1

Located in: Epithelium
